Organism: Xenopus laevis
Source: Xenbase phenotype annotations

Genes whose perturbation gives this phenotype (2):
- bmpr1b.L (bone morphogenetic protein receptor type 1B L homeolog): morpholino injection PMID:26780949
- bmpr1b.S (bone morphogenetic protein receptor type 1B S homeolog): morpholino injection PMID:26780949

Phenotype: absent intercanthal region
Absence of intercanthal region.
Identifier: XPO:0131524
Synonyms: missing intercanthal region
